Organism: Caenorhabditis elegans
Source: WormEnrichr library Anatomic Associations WormBase 2018
Set type: genes associated with an anatomical structure

Genes (787):
cdc-48.2, madd-3, ctn-1, T04A6.1, plc-1, zfp-2, pfd-5, attf-4, arf-6, mig-18, dre-1, tsp-17, frm-3, elp-1, lin-2, epn-1, tdp-1, daf-4, pfd-1, twk-28, sli-1, cyk-1, sem-4, mod-1, vps-53,
ccr-4, ztf-26, tns-1, rpy-1, ins-36, mig-15, rars-2, ost-1, rplp-2.2, xbx-6, Y44A6D.3, drp-1, lev-9, unc-93, atx-2, ttx-3, oxa-1, gstk-1, egl-4, dmd-7, sri-19, sup-1, ceh-88, attf-6, hlh-25,
dnpp-1, rfip-1, arf-1, set-17, csk-1, gcy-28, fkh-7, cox-6C, C46G7.2, gstk-2, miz-1, him-4, cle-1, daf-12, pas-5, calu-2, frh-1, R12E2.11, nhr-57, let-756, pry-1, T12D8.9, unc-112, vps-52, ztf-6,
fkb-6, gsp-2, nhr-187, vps-18, daf-19, nssp-84, nono-1, yop-1, vps-25, mfb-1, kcc-2, exoc-7, mlc-3, mboa-6, wdr-46, abcf-3, unc-73, rsu-1, uba-1, pat-10, nfi-1, ppk-1, emre-1, hsp-16.48, nud-2,
rab-6.2, ins-2, cyn-4, ncs-5, gob-1, dys-1, clr-1, wts-1, efl-2, sup-29, nra-1, let-2, lev-11, rsd-3, kat-1, unc-22, aex-1, pad-2, egl-10, cbs-1, dop-1, egl-13, lin-39, F08G12.1, ncs-4,
mir-1, mai-2, C41D11.3, phf-5, let-70, mbk-2, F08D12.7, png-1, ceh-5, lgg-1, upb-1, R148.3, mir-71, dyb-1, aip-1, pfd-3, sup-33, cysl-1, ooc-5, vpr-1, lron-8, ceh-9, Y116A8C.19, stn-1, ccch-3,
srp-3, bkip-1, bcat-1, kin-29, unc-36, bus-2, daf-22, ZK792.7, dbl-1, F44B9.2, fln-1, smim-14, nhr-76, vab-10, gar-3, aldo-1, inx-14, twk-18, unc-38, uig-1, hsp-16.2, sax-7, inx-21, act-1, zig-12,
sft-4, pcp-5, pcm-1, vab-8, hda-4, anmt-3, madd-2, ins-10, nra-4, dig-1, F08B12.4, gpa-16, mce-1, ztf-8, pnc-1, pign-1, rig-6, atg-16.2, glb-10, lev-1, plr-1, mig-17, eva-1, atg-16.1, fntb-1,
unc-7, hsp-90, anc-1, cey-3, T10B11.6, mpz-1, npr-22, F53E10.6, sup-34, sup-7, mir-67, glb-20, flcn-1, cct-2, kin-1, daf-18, npr-5, gas-1, vps-36, bicd-1, slo-1, did-2, dhp-2, sup-5, fox-1,
tba-2, plx-1, mex-5, ceh-81, mif-3, srp-1, ric-3, unc-96, fbxa-64, rsbp-1, shl-1, epg-4, F45D3.2, zig-7, lea-1, lis-1, sup-12, zmp-2, cpna-1, crh-2, rab-6.1, twk-8, gsa-1, ace-1, unc-120,
nlp-21, sup-21, hex-5, ncx-2, sel-10, ubc-25, ceh-38, gpb-1, sphk-1, hsp-16.1, cyc-2.1, sea-1, snx-1, hmbx-1, gcy-12, F21H7.3, selt-1.1, pho-14, aakg-3, nhr-44, unc-16, lev-8, mig-6, unc-82, calm-1,
zig-1, usp-46, mnm-2, inx-19, glt-1, nlg-1, lim-8, ins-8, cdc-48.1, iars-1, ant-1.4, let-60, lsm-6, myo-3, gsnl-1, amph-1, tax-6, ins-11, sfrp-1, pkc-2, nucb-1, stn-2, snf-6, lin-66, ceh-91,
twf-2, C46H11.6, C46F11.5, ari-1.1, hmg-20, tbx-2, ddo-2, ceh-37, egrh-1, ser-2, ace-4, ubq-1, aakg-4, dlc-2, dhhc-4, sax-3, src-1, unc-68, drl-1, rab-8, syg-2, T27A8.2, vps-2, lim-9, unc-78,
pvf-1, phb-1, mfap-1, catp-6, pacs-1, tag-348, pqn-21, unc-53, cam-1, ins-1, cpn-3, unc-97, znf-782, vps-33.1, ftn-2, cnnm-3, tbx-39, sup-10, pan-1, trx-2, acr-15, fli-1, ngat-1, unc-51, kin-31,
cbpl-1, emb-9, ztf-17, unc-62, ufd-2, hsf-1, smi-1, alp-1, unc-27, unc-54, ins-27, K05B2.2, pkn-1, ins-5, inx-10, ceh-85, lin-14, mif-2, mab-5, unc-122, mstr-1, pdfr-1, oig-4, pat-6, mig-38,
rtfo-1, stl-1, hmg-5, sup-28, mir-80, zyx-1, mak-2, gana-1, tmie-1, ins-17, glo-4, R07E5.7, dmd-6, ilcr-2, pat-4, nlp-15, nep-2, F58G1.2, act-4, gst-4, daf-16, wnk-1, rnt-1, ins-33, cdc-25.2,
spc-1, T28B8.1, inx-18, vav-1, set-18, tmc-1, abts-1, seb-2, pitr-1, sms-1, unc-103, dct-1, nra-2, sulp-1, unc-87, sft-1, srp-2, unc-63, tni-3, nhr-15, oga-1, rcat-1, glc-1, vps-51, tpk-1,
gem-1, mec-6, pat-9, zig-3, ketn-1, frk-1, arf-5, F21D12.3, chup-1, lin-11, C18B2.3, R04F11.5, kin-32, aakb-1, madf-10, ulp-4, T01H3.3, crt-1, pie-1, cat-4, din-1, oma-2, jun-1, cri-2, acr-8,
csq-1, mrp-5, dnc-2, acs-2, rin-1, egl-19, tsp-15, K04G7.1, C01G6.4, eak-7, pqn-24, lgc-34, slo-2, ddl-1, somi-1, let-607, R04B5.5, fat-3, unc-52, let-268, mau-8, vps-22, sup-9, npax-4, unc-29,
nas-39, F01F1.2, ceh-24, asd-2, calu-1, ceh-41, Y77E11A.12, W06H8.6, fkh-2, epg-3, ced-1, sid-3, F37B4.10, rhy-1, swt-3, hil-1, cas-1, atx-3, nog-1, gta-1, mtm-3, mdl-1, nkcc-1, F09B9.4, tsct-1,
hmg-4, prdx-2, dim-1, unc-94, hrpc-1, pcyt-2.2, atf-7, pcs-1, D2007.1, ins-4, mnk-1, hgo-1, cpna-2, unc-2, act-2, zag-1, ceh-20, unc-89, dnj-27, esyt-2, nstp-4, oma-1, egl-44, mek-1, hsp-25,
nas-6, ric-7, sup-24, smp-1, cwn-2, unc-1, angl-1, ceh-90, ser-3, scpl-1, ceh-22, paqr-2, lsy-22, cah-4, let-526, ptp-2, T06G6.5, seu-1, C36C5.14, T22C1.6, tbb-1, pqm-1, dpy-19, mir-57, lpr-4,
cnb-1, Y40B10A.9, tag-30, epg-5, W09C5.1, hbl-1, C29F5.1, C49A1.10, etr-1, ztf-22, F53F10.1, ceh-44, dbt-1, hsp-16.41, scrm-3, lars-2, pxn-1, snf-11, lin-13, F09G2.2, zip-5, ucp-4, sca-1, ant-1.1, nob-1,
ins-15, sup-18, daf-15, lect-2, syg-1, ZK829.7, hsp-43, sams-1, cwn-1, gpb-2, Y97E10AR.2, ceh-18, vab-3, glb-8, figo-1, F47B8.3, K12H6.12, osg-1, dlc-3, gcy-35, glb-1, daf-41, tag-278, dct-13, smn-1,
slc-5A12, sta-1, dyc-1, ldb-1, far-2, srx-41, deg-1, nuo-6, tba-1, shk-1, zfh-2, tlp-1, sec-10, unc-95, lim-7, let-19, pat-2, nrf-5, tni-1, egli-1, ins-26, gly-12, C33A11.2, ctnb-1, acy-1,
inx-8, R12E2.7, sulp-7, lsy-2, inx-11, ceh-49, mnp-1, fbxl-4, ubc-9, mlk-1, cwc-15, hst-3.1, wwp-1, unc-98, pfd-6, mca-3, gid-8, alg-1, mlc-2, vig-1, anmt-1, eat-6, sur-5, rml-1, ipgm-1,
spon-1, nhr-40, mup-4, rab-10, rict-1, cnnm-1, F13B12.1, unc-49, clh-2, dlc-1, lin-18, sir-2.2, sti-1, ceh-17, ccch-2, sir-2.3, mboa-7, chn-1, ztf-25, cts-1, clhm-1, unc-9, sgcb-1, ant-1.2, col-99,
ins-3, mdt-29, gon-1, unc-45, atg-4.1, ceh-33, mir-241, folt-1, fhod-1, pfn-3, ins-18, clp-1, ndk-1, atg-13, jph-1, epi-1, mlp-1, ins-34, mak-1, lgc-46, rhr-2, ehbp-1, acr-23, vps-54, adt-1,
sem-5, shc-1, mls-2, ags-3, mtch-1, ife-2, rpn-10, insc-1, C24B5.4, rep-1, trpa-1, sgca-1, lin-23, alg-2, gck-3, K08D12.3, cfi-1, asd-1, let-721, snr-5, ppfr-1, gcn-1, nduf-7, clp-4, srh-2,
sdz-12, clh-6, mtm-1, F23H11.4, sra-13, lim-4, K11H12.7, let-7, C34F6.10, apa-2, hlh-1, unc-23, molo-1, ins-30, prmt-1, lgc-55, ceh-79, vps-35, nid-1, unc-39, cct-7, unc-119, seb-3, ins-7, aipl-1,
gap-3, cah-5, dmd-10, rnf-121, nhr-66, islo-1, sel-7, mdh-2, K09A9.6, zig-6, unc-60, kin-2, ceh-13, W05F2.4, slt-1, mlc-1, aak-2, phb-2, cca-1, ace-3, fahd-1, acdh-2, T03G6.3, ser-5, sup-35,
mom-2, acr-16, mig-1, ogdh-2, ins-6, lin-4, irx-1, kgb-1, cth-2, Y40B1B.7, mig-21, pxl-1

Gene set: body wall musculature(WBbt:0005813)
